# synaptic vesicle budding from presynaptic endocytic zone membrane (GO:0016185)

Organism: Rattus norvegicus
Source: miEAA, GO Annotations indirect mature

microRNAs (1):
- rno-miR-140-3p
